# negative regulation of transcription initiation-coupled chromatin remodeling

Organism: Sus scrofa
Source: Gene Ontology annotations
Aspect: biological process
Evidence codes: IEA electronic annotation

Any process that stops, prevents or reduces the frequency, rate or extent of transcription initiation-coupled chromatin remodeling.

Genes annotated directly (2):
- KDM1A (lysine demethylase 1A): involved in, IEA
- L3MBTL3 (L3MBTL histone methyl-lysine binding protein 3): involved in, IEA

Identifier: GO:0160217
Parent terms: is a regulation of gene expression; is a negative regulation of chromatin organization
Regulates: negatively regulates transcription initiation-coupled chromatin remodeling
